Organism: Homo sapiens
Source: ChEA3 tissue library, pancreas
Content: genes co-expressed with the factor in samples of this tissue

Co-expressed genes (300):
TMEFF2 ATP5PDP2 AC171558.1 ANKRD26P3 HMGB1P29 RP11-340E6.1 PRR9 SLC26A10P HRH3 RPS15P5 RIMS3 TCAP RP11-545E8.1 SDAD1P4 OR4N3P RP11-810K23.10 LIX1 GNAL NF1P1 RPS10P21 RP11-810K23.9 CSN1S2AP RP11-546M4.1 MUCL1 RP11-294C11.11
AC136352.3 RP11-294C11.7 ZKSCAN7P1 CSN2 STATH TPM3P8 KRTAP22-2 PAGE4 CCN3 ENPP3 UBE2V1P11 IGHVIII-20-2 UCP1 PRR27 TMEM114 NF1P2 RP11-1037D22.1 SMPX KRTAP6-2 NF1P9 OR4N4 OR11J5P DKK4 NKD1 STARD3
NOG FGF3 CTC-447K7.1 APCDD1 ZAP70 CTD-2233C11.3 ASNSP6 SYT6 CTB-95D12.1 RP11-185J20.2 RP11-1036F1.1 TRIM55 RPL6P2 RP11-144C9.1 THSD1 RP11-290L7.3 RP11-82O2.2 CCDC190 CHRNA6 RP11-413N13.1 RP4-718P11.1 OR7E101P TPRG1 ANP32BP3 NUDT19
RBFOX1 RP11-153M3.1 SLC66A1LP HAUS7 RUVBL1 RP11-114H23.3 NPM1P21 PBK CDK15 DNAH9 PLCZ1 ALDH7A1 OR11K1P RGS13 SLC45A2 C20orf204 HSPA12A GPS2P1 ERC2 CYP51A1P3 RP11-556O9.4 NDFIP1P1 CDKN3 NOP16 NBPF20
C11orf98P1 IQCH NPM1P38 BRINP3 VXN RP11-495P10.4 TMEM132C ODAM NPM1P6 ANKRD20A11P ATP5PBP5 NPM1P9 RP11-627D16.2 OLFM3 CKS2 SELENBP1 AC097711.1 HOXC5 C5orf34 PTTG1 GSTT2B WNT16 BCKDHB RPL5P18 RASL10B
CDC20P1 SRRM1P2 DHX33 PTCD2 DNAAF10 FSD1 HPS4 PTCD3 ADI1 CA4 RPS6P25 CENPK KRTAP21-1 RPSAP22 PDHA1 DDX47 RP11-561B11.2 HCN1 ADAT2 RP11-640N20.6 NPM1P24 EEF1E1P1 RASL11B KCNJ5 KRTAP6-3
ACOT9 DLX1 AK4P3 WDR12 ROBO3 NDC80 RP11-756A22.7 RP11-84C10.1 RDM1 TWIST2 TRHDE CCNB2 XIRP2 EBNA1BP2 ACTL6A NFAM1 FAM216A RFC3 LDHAP4 CTLA4 CCNB1 YY2 YARS2 PMS2P10 RPL24P2
ETV5 CYB5B NUF2 RPP40 ASPNAT GNRH1 RP11-123M21.2 NMT2 GNL3LP1 AC083899.3 THOC3 POLN AC069154.4 NKX2-5 FIBCD1 NEK2 AC136896.2 SLCO1B3 TPI1P1 PGBDF RAET1K HAUS1P1 NPM1P51 TMSB4XP4 RP11-381E24.1
RP11-173E2.1 NPM1P19 TRA2A UBE2C BSX CTB-167G5.3 LRR1 GCSHP5 ESCO2 DPH6 DKK3 FAM86JP NPM1P23 ATP1B3 DFFA CDCA3 PSPC1P1 RRP1B PPIAP29 PPIAP31 CFAP57 RPL12P48 HSPE1P4 CTD-2218K11.3 RP11-200A13.3
NQO1 CLTCL1 PSME2P2 CTD-2267D19.4 CCDC138 CHEK2 CRYGN UTP4 NPM1P5 CACYBPP2 AUNIP DEFB136 GLMN NPM1P35 MTND5P40 DRC11 RBBP4P1 PARPBP RPS12P5 S100A5 NME1 NPM1P18 ZNF280A MAD2L1 RP11-144L1.8
AC018641.7 INTS13 NPM1P22 RP11-378I6.2 MND1 MTFR2 CDCA7 RP11-744D14.1 AC073465.3 CTNNBL1 PPIAP6 CDCA2 PPIAL4A DPYD NIP7 CLDN5 PRSS56 RP11-395P16.1 UPK1A GPR15 RP11-307P22.1 COLGALT2 EIF4A1P4 RP11-928F19.3 IQCJ
STMN1 FLT3LG TRDJ4 AXIN2 UMPS RP11-38C17.1 CFAP299 KCNA10 KNSTRN RFC4 CENPN FBXO5 GYG1P1 RAD51AP1 PRKCZ EIF3M PPIAP33 SETP21 CENPW WDR75 TPI1P3 SPRY4 PKD1L1 EXOSC5 AURKB

Transcription factor: SHOX2 (SHOX homeobox 2)
